Organism: Homo sapiens
Source: Harmonizome dataset CTD Gene-Disease Associations (part 2 of 2)
Set type: disease
Association: gene-disease associations by manual literature curation
Measurement: association by literature curation

Genes, continued:
PKNOX2, U2AF2, CHST8, PCNP, ARL2, GDAP1, MIR15A, DUSP26, ONECUT2, TMEM150A, MAN2B2, KMT5A, MRM2, PMF1, RNF152, RAB11FIP3, MTMR11, SYT13, TMEM40, POMGNT1, PLA2G2A, NFKBIB, SELENBP1, COL14A1, P2RX2,
TOMM40, KCNK5, EXOSC8, AOC3, ATP5MF, COL5A3, PIK3R5, MFN1, LRIG1, FXYD1, KCNB1, FILIP1L, TBX21, LTBP4, ARHGAP5, ELOVL1, RGS19, EFEMP2, HMGN1, PTER, FRMD4B, CDV3, BCL11A, GLO1, RPS19,
NFATC1, RBM3, USP2, MAN2A1, PMM1, RPA3, MPZL1, SCN8A, MPZ, SFXN2, DCBLD2, FUCA1, AKAP13, FGD4, MAL2, ELF1, PTPRN, PLEKHA6, RAB3B, SLC36A1, MTCH1, CTSF, CRHBP, TSPYL4, IGSF3,
HKDC1, MRPS26, LARP4B, HECTD2, RSPO3, CDH4, ZNF503, MED27, RBM19, MLLT6, SVEP1, ANKHD1, MRPL38, TBC1D2, NOB1, TSPAN6, TMEM42, ZMYM6, EP300, CCKBR, SFRP1, MYO1B, AKR1D1, ACSL5, TMPRSS2,
GDPD3, SLC25A33, CTBP2, PSMD8, TUFT1, AMD1, H2BC9, WNK1, RIT1, NRN1, NARS1, PCCA, IL7, PCSK9, ST6GAL1, DEPP1, NOLC1, CCR7, SRCIN1, SYPL2, ANKRD13B, SSH3, PAPPA2, BMP8B, IL17RE,
LRRTM1, LSG1, RASA2, ATP10A, PPP1R14C, SCFD1, DYNC2LI1, TCEA1, BRD7, IGSF11, COL22A1, UBASH3B, GLIS2, HAUS4, FN3K, QARS, SCCPDH, SCAND1, EIF2B1, PRSS16, CNOT7, MRPL30, PRIM1, XPC, TFDP1,
TCP1, CSRP1, GATA2, PRKAR2A, PLA2G5, SLC25A30, FANCC, RPL37A, CALCRL, DEK, NOP58, EIF3C, ARL4D, ANK2, CENPI, SIRT3, PSD3, NAB1, FAM107A, PCP4L1, YPEL5, GRN, PC, GABRB1, PSMA2,
CYP27B1, FABP2, PLAGL1, HTR7, APCS, CAMK2A, EAF2, NUP153, ABHD5, KIF18A, DDAH2, CSNK2B, TRAF5, OGN, ATXN1, MYBL1, HINT1, RAB4A, PAK3, HEBP2, PSMB9, CDADC1, CITED1, ADAP2, IGSF10,
SLC38A5, ANO10, WBP1, SNED1, LUC7L, RND2, LLGL2, ACVR2A, FZD3, ZC3H8, ITPKC, MALAT1, KCTD1, GET1, SLC49A4, PLA2G15, TP53INP2, ADH4, SPEN, LEFTY1, HOMER3, TRIM36, LIPH, SOX7, VPS41,
RAB11FIP1, MTMR6, DNMBP, OPN3, TMEM116, TEX261, KCNQ4, ALDH1B1, MAPKAPK2, GPER1, SERPINF1, ATR, INSIG2, C1QA, AVPR1A, SORBS2, VSNL1, PDPN, MLXIPL, COX6C, EDN2, COCH, FGF8, CENPK, MOGAT1,
CLTC, MAG, NDUFAB1, MYO6, PSME4, ARPC2, RAB30, RFX1, ST8SIA6, HS6ST3, MIR107, NOL4L, NSUN7, DYNLT2, CFH, SLC8A1, PLK3, FGFR4, ZMAT3, TEK, NGLY1, MRM3, EPHB1, RAB1A, LTBP3,
PTPN18, ADAM15, RAPGEF5, MOK, BPNT2, B9D1, CLIC6, CGGBP1, TMX4, MFNG, NSG1, DKK2, POLE4, MLF2, ATP8B2, B3GALT4, IL17RD, NRAP, SLC35G1, NHSL1, PPM1H, HIF1AN, UBE2E2, HTR2A, KCTD12,
AADAT, HOPX, CALB2, EEF1D, F13A1, PPP1R3B, PSEN2, PPRC1, SARDH, CABLES1, IMPA1, OAS1, ESM1, PRKCI, RNPEP, DLK1, BST2, PHIP, FGG, ILF3, UBA52, EMB, ANTXR2, SSR3, MEST,
SLC38A4, MID1IP1, DDX21, GMNN, CYLD, SLC16A7, NRTN, OAF, FAM107B, SPC24, SERPINA7, SLC22A23, IRX1, NDUFB5, LSM6, CTSA, PDHX, TIPE1, RPS29, OTUB2, ERO1B, DCAF7, KLF1, PHC3, AMFR,
PSPC1, PLEKHH1, GREM2, GNB4, CCDC90B, SH3GL2, TMEM39A, TTC9, LGI1, RPL39, NT5C2, C4A, SOX6, ATP5PB, SOCS6, CYP26A1, TSPO, ERP29, CRAT, REN, TRPC4AP, SYNM, KCTD11, STRADB, GFOD2,
SOX12, EXO5, PIGY, GGT7, CCDC124, GNGT2, SLC25A37, NFYB, RPL5, NOP56, CLCA1, SMO, RDH11, UBE2N, RIDA, CD274, GAS5, TLR7, PPP2R2A, GPD2, SCP2, ESR2, SRD5A3, SYT4, GLT8D1,
RIN3, SLC35F2, EPHA3, LIN7B, HDAC7, FBXO31, NAP1L5, TWF1, CEP170, GRM8, LHX6, CDK19, NDUFA6, TTL, SART1, PRMT7, CUL4B, SPOCK1, RBM15, SRR, AKAP5, GUK1, ZDHHC14, BICD2, HLA-DRA,
RNMT, SPAG4, TMEM47, NUTF2, RPL26, ASH2L, NIN, RIF1, RNASEH2A, MAP4, SIAH2, NANOG, PRKD3, GRINA, GULP1, DMAC2L, FZD4, APRT, LAMP1, ARRB1, SNX10, RPS6KA2, LMO7, RHOQ, GLS2,
PPP1CB, IQGAP1, EFNB1, CSF1R, PHLDA2, GHRL, TRPV1, FGB, HNF4A, SHC1, PLOD3, PFN2, MRPS6, USP14, HCK, SLC11A1, FBXO30, MMUT, SULT1C2, TRPV6, NME4, PPP3R1, KLF15, LTBP1, SERTAD1,
TACSTD2, STS, ASXL1, HPCA, PDZRN3, CCNDBP1, MIA2, AP3M2, RHEBL1, CLIC3, GNG4, MYNN, FEM1C, CHD1L, RNF138, NMNAT2, COPZ2, SNRNP25, LYNX1, DCUN1D4, STRIP2, QKI, CCDC88A, PLEK, PEX12,
POLR2F, PHLDB3, FMO4, SP110, IFIT3, HOXA3, ABHD17C, NOVA2, IL2RA, MAN2A2, ACBD7, TNIP2, MIER3, ITGA7, CAMKK2, HFE, FANCG, LRP8, PRIM2, HDAC3, CAVIN3, LAMP3, CTTN, ITIH4, ABCC9,
RAD23A, RANBP1, HSDL2, WNT5A, CYP17A1, YWHAZ, UNC5B, SDS, SERPINA6, RPS27, PINK1, SCX, OTUD7B, KCNS3, S100A14, SPTBN2, PMEPA1, TRIM27, JPH1, PURB, PRKX, PLXNA3, SPHK2, RNF6, GFPT2,
FOLR2, RAB12, E2F7, RNF213, ZC3H11A, UQCRC2, TANC1, RPS18, SLC25A11, MIR200B, HAPLN1, RPL10, TRMT1, GLI2, GLI1, TRIP12, GPCPD1, KIF5C, BZW2, PANK3, EFNB3, STARD13, SFXN3, NIP7, GLCE,
PTGR1, SLC9A1, SLC2A5, LRAT, NASP, ABHD4, GREM1, HBA1, ARPC1B, CLDN7, RDX, PPP2CB, STAT4, GABRG2, EN2, DPYD, TSPYL1, ZNRF2, ARHGAP25, ADAMTS12, MICAL2, PMEL, GPR180, ACTL6A, UTF1,
CCNA1, CAPSL, ZCCHC14, TM2D2, DNAI4, CAND2, TSFM, TTLL1, ANKS6, RBM6, CELF4, GSPT2, METTL8, CAPN1, ART4, MAP1A, SLC66A3, UBA2, FBXL20, TCEAL9, SNCB, PCDH18, SSR2, HNRNPC, KLF3,
SLC13A5, ATP6V0A1, ME2, SYTL2, CCNI, GNB5, TFCP2L1, SPINT1, NELFE, DNAJC1, HEXIM1, ATP6V0E2, TMEM14A, MBD4, PHTF2, HIP1R, BGLAP, MIR425, FAM86B1, ANO2, NPC1, WWOX, NOTCH2, YWHAH, PDHB,
NRIP1, STK11, KRT14, FZD7, EIF3B, GPT2, CRIP2, CORO1A, RBBP6, NDUFS1, GZMB, SLCO4A1, ATP2B4, POU2F1, CCL11, AGER, ATRX, ALDH6A1, CCNC, PBX1, PSMC3, LASP1, IRAK2, ARHGDIB, HAO2,
GFM1, IPO5, KCNJ15, APLP1, NDUFB6, TNPO1, GPHN, TCOF1, ABLIM3, GLTP, CTBP1, SNN, INPP5D, MSRB1, HIPK1, RAP2B, ERMP1, RYBP, TINAGL1, DYRK1A, ARAP2, ANXA11, CYB561, SAA4, PGRMC2,
ST6GALNAC2, RETN, FGF7, RXRB, SELL, HSD3B1, ACOT11, CHCHD7, HOXD9, TBC1D10A, AMOTL1, FLVCR2, NOC2L, CEP78, LDAF1, XTBD1, GPD1L, SEMA5B, GLUD2, PPP1R9B, GMEB1, ANKIB1, TRMT5, NOXA1, GPBP1L1,
ACAP3, OPTN, SLC4A1, DKC1, CAV2, CSAD, FLCN, TOP2B, SLC39A10, ATF1, CCT3, ENPEP, CCNL1, TP63, RGN, PTPN1, ADAM12, TESC, TLE5, PLLP, PTRH1, DAPK2, RPRM, PPFIBP2, TK2,
USPL1, MYL6, CDR2, HIPK3, LARP6, RUVBL2, MCC, FABP6, SEC23B, HEATR1, NDUFS2, WASL, PLEKHA1, BST1, MIOX, ELOVL7, APH1B, RRM1, TRIM2, DCK, MRAS, PSMB10, NBN, RAD51C, ENDOG,
MT1F, COL12A1, ESD, EIF4G1, CHORDC1, PPM1D, ART3, UBE2J1, SSRP1, GPC4, NFATC2, ANP32B, THOP1, MFHAS1, MANEA, ONECUT1, ABHD6, CD37, GALT, CENPH, CD2BP2, EFNA3, BTD, COBL, AGTRAP,
TRPS1, BOP1, PPP2R5E, MLPH, IDS, WIPF1, HR, FMOD, STX1A, LIPC, SYT9, PDCL, NAT2, TSPAN17, NKX6-2, USP12, FOXP4, SLC4A8, ILDR2, TTC12, WNT7B, WDR43, DNAJC11, GALNT12, IGDCC3,
SLC35E1, METTL21A, MCMBP, TTLL3, WASF1, RAP2C, RAI2, TCP11L1, DTX3, METTL9, CALM3, ANP32A, PFKL, ADH7, FANCD2, PTAFR, SLCO1B3, PTN, FLT3LG, MIR1224, MIR455, TRIM45, SOX1, PPT1, TNNT1,
SLA, CTRB1, DOCK9, HNRNPF, SALL1, MR1, PALMD, CLK4, MT1B, CD302, GPRC5B, NUMA1, ITIH5, INTS6, CLCN5, RASSF2, CRY2, RFTN1, MATK, LMO4, ATP8A1, NELL2, FA2H, IRF1, FAR1,
ACP1, SYVN1, MSH3, TBC1D8, TMEM106B, TMOD1, SULT1E1, VHL, PSME1, TOP1, AHSG, CYP2S1, GRIK4, CHST5, FHOD3, HLA-F, ITGB7, MRPL11, H4C8, CNOT12, CMTM3, ARL11, REV1, SLIT1, VEGFC,
SSH2, CORO6, TIMM8A, VPS26A, TLX2, RNF44, KLRD1, TIRAP, TMEM144, DNAJC2, DOLK, XRN1, GYG1, RHNO1, THBS3, MIR99A, SRSF11, ATP5PF, PDGFRL, GEMIN4, NMU, RUVBL1, GABPA, FLI1, SEMA6A,
SLC35D1, CIDEB, AP1G1, SATB1, RIPK4, ATF6, H3-3B, CIDEC, ADCYAP1, KIF20B, PSMC2, E2F2, NSDHL, TIA1, PIDD1, MRAP, BCL6B, SRRM2, KRT4, TIMP4, PTBP3, MFN2, UQCRB, NPTX1, TACC2,
TRA2B, ROBO2, PGAP2, DUSP16, NCF4, PLXDC2, BNIP2, SRI, PALM2AKAP2, PTPRR, SEPTIN11, GPM6B, NTHL1, VASN, RLIM, KCNH2, XRCC3, CCL17, DRD4, IGFALS, IGFBP7, ESRRA, SLC5A1, ATG5, NTN1,
GRIN3A, CALY, RMND1, IPMK, DOCK1, PCDH10, SNAPC3, SPATA6, PACC1, MIR183, KIF9, HDAC11, NLRX1, MPP2, UBE2Q1, PAX7, PTGR3, RTN2, HAVCR2, AGMAT, SLC5A9, SERGEF, MAZ, CSTF2T, MMD2,
HS2ST1, CTDSPL2, NFASC, CSNK1A1, TST, PODXL, G3BP1, LHX2, CTSZ, FXR1, PPID, EPHA4, TMED5, KLF7, DSCC1, LRPAP1, REV3L, ROR1, FGF18, BPTF, GALNT3, KHK, EVL, BACH2, DRAM1,
TPBG, TENT5C, DMGDH, RPL41, RBM12, DNM2, TSSK4, FBXL21P, MIR346, BARHL2, MIR410, ZNF565, BRSK2, LZTS3, TOB1, GRB2, EEF2K, JAG1, PTPN13, MTARC1, INPP1, PCM1, MRPS18B, AMIGO2, PELO,
NPAS2, POLR1B, DCTPP1, TAX1BP1, TIMM9, COX15, TDRD7, GFPT1, PDE3B, AIFM2, COX8BP, DEPDC1B, NDUFS3, AGL, ABHD14B, LY6D, HSD17B3, TRADD, AOC1, IER2, PAICS, TFF3, REG3A, IFT81, PACRG,
RASA4, DYNLT1, SAMD8, MIR29C, CSRNP1, HOXD3, DUOX1, ESYT1, RFX4, THEM4, PIF1, EIF3M, EIF3F, DDX56, ANKH, DHX30, AFF1, CANT1, BRMS1L, TRIM35, UCK1, TRHDE, C1QTNF3, LRRCC1, NUB1,
PPP1R16B, RGMB, CWC27, CLDN10, ARVCF, EPHA2, ITGB5, MSR1, NOX1, WARS1, AKAP9, TUBA1C, PAQR9, BAIAP2L1, LPXN, CD81, IRX5, ANK1, TFR2, NME7, MATR3, LRBA, DEFB1, RHOBTB3, RTKN,
IFRD2, RAB32, GPX7, MYO5B, MX1, NRAS, HTR3A, CSK, PTPMT1, CHMP4B, WNT6, DYNC1I1, CLMN, RFC2, RSF1, SLC75A1, AADAC, HELQ, SORCS2, ENTPD2, ACOD1, MRPS16, MIR214, CKAP4, ISY1,
STBD1, HS3ST1, DTWD1, GNG3, KIF4A, IGDCC4, HOXD10, POGLUT2, P3H2, XPO5, DEF6, NPL, EMC9, SPAG9, DERL3, PRPS1, TUBG1, PPP1R2, TJP3, MYOM2, NPRL3, SS18, DEGS2, CNTNAP2, TENT5A,
CCN4, ADCYAP1R1, HIBCH, CCDC117, GOLPH3, CARM1, TSPAN7, GPRASP3, DNAAF1, VGLL3, GPR39, GTF2H3, ZC2HC1A, SIX5, MELTF, MGAT4B, TSC2, FMO5, TGM3, EXD1, HARBI1, MIR92B, ATP11B, MYO18B, SHROOM4,
EBP, SLC7A1, ASAH1, CSNK2A1, GRIN2C, SLC39A8, ALOX15, SERPINB1, DNAJC12, BDH2, CTNND1, BTF3, PIAS1, XPO1, PMVK, IFI6, RAB20, SARS1, VAMP2, FETUB, TNNI2, RALGDS, SLC25A13, STXBP1, PRKCQ,
BMI1, SRPK2, TPP2, PEA15, GSTZ1, TFPI2, IL3RA, URI1, ACTR1A, TBXT, LPCAT2, WNT3, KLHL12, ZNF652, MRPS2, TLNRD1, HOXA4, RFLNB, SYF2, CERS6, CUEDC2, RREB1, CSPG5, NIFK, STOX2,
PAQR7, MED30, OTX1, TWIST2, BSDC1, CABIN1, RAC3, LIMD2, YIF1A, DLL4, DLX4, HYCC1, ATN1, CILP, MOCS2, GNL2, PLPP5, PIGC, SNRPG, GFUS, GDF11, PACSIN3, BRMS1, DOK1, ERCC6,
SLC4A7, CSTA, RUNX1T1, TRIM24, TRAF3, DYRK2, HMGN2, GNAO1, INA, LHFPL6, COX7B, ARF6, POLR2A, BBX, C6, PNP, DBH, APOA2, CXCL13, ACTN4, CUX1, TMEM158, TARDBP, ANGPTL2, TAF1D,
XAF1, MPEG1, YARS1, PIGR, MEX3B, MYH11, RBMS1, LPIN2, RPL10A, MAP3K14, IGKC, UBXN1, KYAT3, PXYLP1, IP6K1, OSBP2, SUCNR1, LAPTM4B, ACBD5, UBR7, PUS7, CREB3, RDH16, ELMOD3, SETD6,
RRP12, PARD6B, TCIM, SUSD4, SUSD2, OLIG2, CACNA1B, EPC2, BLZF1, SOX3, RNF11, CAPN10, UACA, HAP1, CAPRIN2, PRR15, STMN3, STUB1, HPS3, TNFRSF9, MYBL2, GSTK1, CD80, OSCAR, TMEM121B,
PRELID1, TXNDC15, MED25, FOXL1, SNX22, HLA-G, PTGR2, BAHCC1, EVC2, ACTR5, LRWD1, OIP5, SLC12A4, HILPDA, RHBG, PRKAR1A, FOXP3, AGPAT3, ARID5B, CCT7, ATXN3, ADHFE1, H1-10, ADAMTS5, TLR1,
HJURP, CNR2, FGF9, RDM1, TMCC3, REM2, TMEM123, SLC26A11, LMO1, USP25, EID1, MYH4, POU4F2, DLX2, RASL11A, PLEKHF1, ACADSB, PRKD1, SPIRE1, ABCG8, CCL26, TM9SF2, EXOSC2, AP1S3, REEP1,
SLC66A1, GRWD1, DHRS7, SETD4, UGGT2, DDX20, MCU, FTCD, CACNA1D, IL17RA, FAM3C, SON, CRBN, SYBU, SQOR, PKDCC, CADPS, CRY1, U2AF1, CDC7, TUBA3E, NUBPL, SUMO1, NSF, TMEM38B,
SEMA3E, ARL8B, TOR1AIP1, TSPAN3, PPP2R2C, CYP4F3, ESCO2, PIP5K1A, SUCLG2, ALDOB, CRP, YWHAE, PPIA, SLCO2B1, KRT10, EHMT2, EEF1A2, NCOA4, UBE2D3, MAPK12, TCN2, GNG11, PTGFR, GABRA4, PRKAB1,
SPRY4, KDM3A, SYNJ2, CLGN, MSX2, SACS, RPL17, F11R, RRS1, ZNF695, NKX2-8, ZNF438, CYP3A7, ZNF687, CSHL1, CRIPTO, ST7, DENND2D, KLHDC3, COL27A1, COX7A2L, MACO1, KANK4, PRKRA, RALB,
RAB28, ZFYVE16, DENR, OSBPL10, FBXL4, EPHB6, MPP1, TBC1D8B, BET1, MBTPS1, RPL34, TRAM2, GAK, ANKRD22, SCG3, STAM2, CFL2, PLVAP, OAS3, UTP20, CDC37L1, NAAA, S1PR5, CEMIP2, MOB3B,
GPSM1, ANO6, CASZ1, MIR22, ALPL, TUBGCP2, MEIS3, KLHL11, C8B, ADARB1, ACY1, DAPK3, ATP5F1E, AZIN2, MIR503, ARMCX6, PDE5A, EI24, CRELD2, EZH2, RTP3, ACAT1, DAXX, OXCT1, CCT6A,
MIR191, HAUS2, PSIP1, TLX1, ALS2, FAM131B, AZGP1, HES6, TMEM245, CDH5, CILP2, ZCCHC3, PCOLCE, DDX49, FOXD2, CD48, STON1, AP5M1, ANAPC16, MUC5AC, RASSF1, IDO1, VMP1, XRCC6, ADAM9,
RPL3, ATP5PD, SCPEP1, NNMT, PLPP1, IMPDH2, SLC5A6, NCAPD2, PPP2R2B, GBP1, HOXA10, BEX4, INSL6, NFYC, MTPN, WBP4, CLEC4E, HNRNPM, H4C9, SLC6A11, NRM, TMEM107, PITPNB, SEC11C, NRBP2,
NDUFAF1, DDX50, OPHN1, FCGR3A, GANAB, TNFAIP1, ZBTB44, LRRC8C, NAV1, PRG4, ASTN2, ASXL2, RIN1, RICTOR, EMX2, GATAD2A, MBOAT1, SMYD2, WDR77, MGAT5, MYCL, CENPQ, PKN2, SHISA5, LMO2,
BPGM, DOP1B, ENPP5, CLNS1A, TLE2, ZIC3, SAT2, SSBP3, SETX, TRIM38, PDE4C, TBX3, PGK1, HNRNPA1, LIN7A, IREB2, RARRES1, PLAAT3, CARTPT, MFAP4, IMPA2, P2RY1, PLCB4, OXT, SV2B,
TAF7, MYL12A, REG3G, TTC23, ZCCHC24, ABI2, SIPA1L1, MOBP, WDR3, SERINC5, DVL2, DNA2, SPATS2L, H2AC25, LACTB, PTBP2, RNF146, SLC25A29, MANBA, TMEM184C, HOXB6, ARHGEF26, SLCO4C1, UBE2S, SPRR1B,
MED10, DET1, BCAP29, SMARCA1, PDZK1IP1, PHKA2, CSN3, ARHGAP10, NAT8B, SEC61A1, RASGRP1, HNRNPU, ENG, MAP2K5, BMP1, CAPRIN1, RUNX3, HIVEP1, GPSM2, CD200R1, DENND2A, MIEF2, NUP43, TBCC, ZNF346,
CABLES2, BBS5, MSX1, ZNF25, AMY2B, GPR84, ELP3, PYGO1, CHCHD4, RINT1, PTAR1, PRDM4, POLDIP3, ABHD17B, ADAMTS8, KIF26A, TLCD2, BLOC1S5, YIF1B, TRO, ZSWIM4, ZNF22, ELOVL4, CGB3, FANCI,
COL6A2, GNA13, GPRC5A, CYGB, NRXN1, CYP2F1, SERBP1, ST3GAL1, HEXB, MTHFR, TRHR, ARL1, ASAP1, HSF2, PTCH2, MPHOSPH6, CDC42EP2, LYPD1, MLYCD, SDCCAG8, DCPS, TEAD4, EBPL, CSRNP2, TMEM50B,
OLFML1, CNKSR3, PEG10, TAF1, BAG5, USO1, GDPD1, ARHGEF6, KCNJ12, PDGFD, RBM8A, GRM3, EPHB3, HSPBAP1, NMB, RRP1B, SLC43A3, UBE2V2, EIF5B, CCDC68, ELMO1, SLC6A1, CDK5RAP2, SAC3D1, SELENOS,
PTPRU, DMPK, HACD1, RANBP2, HSBP1, DYSF, PAFAH2, SLC2A8, KRT80, DUSP7, MTF2, GPR37, AK5, SELENOK, F10, CALU, UQCRC1, RPL23, GCHFR, LY96, HSD17B12, GK, TSHR, TPP1, SLC25A5,
HLA-DMB, PDX1, UBE2G1, GAR1, HPN, LHFPL2, PTGES3, CRYBB3, EHF, RBFOX1, GAB2, SLFN12L, GRIK1, CD3E, HOXB3, FAM110B, CLCN3, GDE1, NOD1, PCBD1, CASP5, TTC39C, H2AC14, FPR1, CACNA1G,
RPS6KC1, TCF23, PSME2, SMC6, ACSL6, LRRC27, NACC2, NKAIN4, SIPA1L2, BCL2L14, CHIC1, CBLL1, IGSF9, CCDC107, P2RX5, WDR6, FASTK, ITM2C, BRD3, EFHC1, RAP1GAP2, CSTF2, HOXB8, TMEM127, GNG12,
AURKAIP1, TTLL7, BIRC6, KMT2C, RCBTB2, DNER, SOX5, PGP, MIR130A, SPIC, CCNYL1, DOCK6, TARS3, TAF1A, SLC61A1, KLHDC7A, ELK1, SGMS1, DNAJA2, RPLP0, COL4A2, HNMT, DMBT1, AGR2, LIPG,
ATP5MC1, CCR9, PTPN14, EPHA7, BUB3, OS9, TMED3, LARGE1, METRN, MTFR1, PIK3IP1, NMT1, ARHGAP24, ARPC4, LIMS1, POU3F1, CELSR1, NCKAP1, COPB2, IL18R1, HJV, ARPP21, B3GALNT1, MID1, SNAP29,
RALGAPA1, PEX13, OSBPL3, TCP11L2, DEPDC1, NAA38, LRR1, POLD3, PLEK2, ATF7IP, DUSP9, RNF144B, CHRNA5, APC, NACC1, RAD23B, MIR210, CRYBA4, AFG2A, SORCS3, KCNF1, WFDC2, TBC1D12, CTNNA1, AMACR,
NMRK1, ZBTB34, COX10, RPUSD3, CA8, MIR31, UNC13A, CELF2, RYR1, PIWIL2, SLC41A1, METAP2, TMUB1, SPATA2, NFATC2IP, GZF1, SLC18B1, COMMD8, FAXDC2, GDI2, AGXT2, CHGB, KIF5A, SNU13, GCNT1,
GBX2, SPART, RTN1, PSMD13, PPA2, IGSF6, AMOTL2, ULK1, MAN1A1, MRPL49, GABRP, CDH8, ITPK1, MXD4, NSFL1C, RBP7, NRXN3, ERC2, CLEC11A, PRODH2, PLIN4, SARAF, COL4A5, ISCA1, PITPNM1,
RALGPS2, SLC25A19, BAZ2B, PCBP1, RNF103, FOXC2, PRRC2C, PRPSAP1, LRP2, H3-4, EIF4A2, HMBS, SERPIND1, CAST, PXN, GNRHR, KMT2A, TMEM176A, MADD, SLC25A15, CD2AP, ALG2, DPH5, FCHSD2, WWP1,
PLPBP, INPP4B, TMBIM1, SPATA7, BRWD1, H2AZ2, KANK1, SBK1, RCN3, GNAL, CAMK1D, H2BC12, TFB1M, GABRA5, SLC15A4, EPC1, SMN1, ZCCHC2, RNF14, PEX2, PTPRA, MAX, AMPH, MYH14, APOBEC1,
HEBP1, DVL1, PPM1G, ABR, ANO1, PDK2, HDAC2, EGLN1, PVALB, PTGER1, IRF9, C9, SERPINC1, SLITRK5, STX4, UPK1B, EPB41L1, NPTXR, KCTD13, CASTOR1, RAB29, DGCR6, PREX2, PAMR1, PARN,
MIR17, MIR134, GALC, APOBR, ZBTB45, DHDH, MIR30E, FHIP2A, ZDHHC11, ZBTB14, DGUOK, NEURL2, DYNLT2B, ABCB5, TLCD5, HOXD8, EDN3, PEX11A, PTPN6, MAFK, RRM2B, SGCE, CROT, LRRC58, MFF,
HEATR6, BCAR1, CAMK4, MDP1, CNOT1, CYB5B, ADIPOR1, HLA-DQA1, SLC34A1, HAGH, ABI1, MMAB, KCTD15, SERPINA5, DIAPH3, WFDC1, AUTS2, CYP2C18, NAV3, HDLBP, NDC1, RHBDF1, UQCR11, LIMK1, SAR1A,
NIPSNAP1, UBR2, UAP1, DIDO1, NXF1, PPP5C, ATOX1, SDC3, RBM33, NOVA1, CA4, RGL1, MYCBP, BBS4, TBL1X, TLR9, TIFA, SOCS5, FRK, COL13A1, PHF11, FJX1, GREB1, INHBE, QDPR,
HCRT, P4HB, GNAZ, AHCYL1, FKBP11, PBLD, HOXA5, WDR4, RNASET2, ACVR1, PTGIS, CCL22, TOB2, GGPS1, MACROH2A1, TRIM22, ADRA1D, GPRC5C, RBX1, EEF1B2, SLC44A4, TNFAIP2, PLEKHB1, TNIP1, CD300C,
SLC16A2, PDLIM4, CCN5, CUL4A, NEO1, MED13L, FEZ1, RPS12, CDS1, TSPAN4, GIPC1, MIR139, FAM86C1P, PELI3, EN1, NCR1, CNKSR1, HHAT, TBCB, UROS, MSI1, PFDN2, H2BC6, FPGT, PM20D2,
USP45, CD300LF, SAPCD2, IFT56, CALCOCO2, LHX9, TRAPPC9, TP53I11, PHF8, DPM1, PALM, EPB41L4A, ACSF3, FBXO33, MIR132, XYLT1, ARL6IP4, GRIP1, THSD4, RNF8, PCGF1, MIR192, DOLPP1, ARPC1A, USP21,
IAH1, HABP4, SETDB2, CCDC120, RSL24D1, TOE1, RNF183, MVB12B, CNIH3, SCEL, TRNP1, VTI1B, NPAS1, REEP2, BOLA1, TBC1D31, LGALS3BP, NTRK1, ALPP, EOMES, CD3G, FOXN3, MTCH2, N4BP2L2, RAB27A,
CNBP, CD58, TBX1, THNSL2, CBX4, SH3BGRL, TROAP, PLCG2, POLE3, OGFRL1, HLTF, PPP2R1B, EPN2, PBX2, MYO1D, TUSC3, FBXW7, RBM5, RNF43, PKP4, NEAT1, DDB1, ADAMTS4, STAU2, FOXD1,
RPS11, IRF2, SERTAD2, PCCB, PHF20L1, ARRB2, DLD, C5, GNB1, PDZK1, DAB1, ITM2B, ZBP1, AHSA1, IDH3B, SLC26A1, SUCLA2, BAZ1B, RAB11A, CHST15, GMDS, CELSR2, AGPAT2, PLXNB2, CELF1,
LSAMP, SLC10A6, MIR203A, KLHDC8A, KLC3, ABTB1, MKRN2, SAP30BP, FYCO1, NEUROG1, HS3ST3A1, MRPS27, TRIM29, PURG, NHS, SMAGP, KLHL26, RMI1, KRT75, RNF5, WDR5B, KDM6B, TSEN15, MRPL53, EBAG9,
OSGIN2, PARP8, TENT2, RAB11FIP5, HOXC4, TMEM200A, PCBP3, OSGEP, EXPH5, ARL8A, SMTNL2, NPVF, GRID1, TBC1D24, NLGN3, CYFIP1, RNF126, IPO9, BLTP3A, TESK2, CDC23, DDX28, POLR2J, RABEP2, ERCC4,
ELOVL5, TNFAIP6, ASIC1, VAV2, RAD54B, NUP155, UBE3A, FGF12, PMS2, SEC24D, TMEM140, PGAM2, COQ10B, NDUFS5, BCKDHB, ETHE1, MACROD1, SSX2IP, FLRT2, MYBBP1A, UAP1L1, VAMP1, TLE4, GPATCH4, FOXC1,
ABCG5, DHRS4, STC1, PSMB4, PTPRC, ABCD3, PTGER2, MLH1, UOX, AQP8, MAPK8IP1, IFI44L, FAM162A, CD70, OPA1, SKA1, LRP4, CDCA7L, VIPR1, NDUFB2, CSNK1E, GPI, TUBB4B, ZDHHC2, EHD1,
SCG5, SELPLG, FNTB, LACTB2, FARP1, MAGI1, PDCD6IP, NKAIN1, MRPS7, CUEDC1, HLA-DMA, PPP2R3C, AP2A1, MIR221, ITPRID2, EIF4E3, LPAR3, SLC8A3, DGKE, GOPC, CLEC5A, H2BC10, IPO13, SIX4, DPF3,
CLDN8, PLEKHA4, WDR62, KCTD10, DPH2, RUSC2, CAMSAP1, COL9A1, COQ5, F2RL2, IL20RA, TMEM65, TMEM68, INSC, NUP85, MRPL40, DCAF12L1, OMA1, MLKL, ZNF165, SS18L2, TMC6, RSPH1, DRAP1, ZDHHC5,
MIR30A, GGT6, RXYLT1, PPM1L, TMPRSS4, BNC1, CC2D1B, RIPPLY2, METTL2A, FCHSD1, B3GNT8, HMCN2, DCAF12L2, ZNF281, ZNF616, AHRR, TGM1, LCK, CD69, TALDO1, RPL8, ABCF2, S1PR2, LPCAT1, EFHD2,
PKIB, EBF1, SULT2B1, ACSM3, BAG2, PUS1, SYNGR1, ZFAND5, G2E3, PLPP2, PCYOX1, CHRNE, TGOLN2, NNAT, FAM13A, MAP2K4, EVA1B, FAM81A, GPR65, MSTN, MMRN1, SUGP2, DGKH, CYBRD1, KAT5,
MFSD6, KMT2B, DNM3, GCG, LRRC20, PLEKHF2, ZNF148, RHOT1, MAP3K12, TTYH2, MIR93, AGO1, AP4E1, DISP2, NUP133, PLEKHH2, SCLT1, NUDT21, LYPD6, EIF2S3, OLFML2B, EXOC8, NAALAD2, SLC43A2, CCDC85A,
ZNF207, CTR9, ACMSD, CBLN1, SLAMF9, NDP, LMTK1, ACYP2, TSTD1, OTUD5, PUS10, ADAM10, CPN1, RILPL1, SCN1A, CTSE, MAP7, MAPKAPK3, PRPH, ZDHHC21, CPOX, CDC14B, GALNT1, VEGFB, CENPV,
CAP2, SGTA, NDUFA3, SLC39A6, HEXA, LBR, HES5, PCLAF, MTMR9, NARS2, TEX9, CENPM, MYO1E, PPP1R1A, HGD, KLF11, USP1, MIR21, DRD3, MARCO, LAMB2, SERPINB8, APEH, EPHA1, MRPL12,
PARD3, PDE2A, KRT13, ACVR2B, DHRS9, POLQ, DNAJB11, NDUFA5, CD93, ZBTB10, C1QC, CHRM2, MARK2, MEPCE, EIF3E, SENP5, UBE2Z, PNCK, CD300A, LMO3, FBXL7, MRPL41, EIF2AK1, CLEC3B, SEMA3F,
TAF13, TMOD4, KRT34, PHF20, DIS3, VWA1, LYL1, AFAP1L2, VILL, MATN4, METTL27, GNPAT, GTF3A, EIF3D, LOXL4, ASMTL, AP3S2, SETD7, SPAG1, GPR107, ABI3BP, SLC35B3, TASOR, NUDT16L1, ISCU,
PARP16, KCNIP4, SFMBT2, B3GALNT2, PGAP1, AQR, LYVE1, KATNAL1, UTP15, G3BP2, SMAP1, MIR222, MIR26B, ZDHHC13, MIB2, CCDC93, OVOL1, PRKRIP1, PIM2, STAC3, COMMD1, DPP6, FKBP7, GRAMD1B, MRTFA,
MEGF10, DENND2C, XRCC5, ELAC2, LYN, MAST4, EIF5A, PIGK, GUCY1A1, CPEB4, DAG1, PDE7A, LRP5, MYCBP2, SNCG, PNN, SLC27A5, RALA, ATP5MC3, ZWILCH, TACC1, CTNNAL1, TNFSF12, CAMP, IKBKE,
PASK, MAPRE1, RHOBTB1, CUL3, TNIK, ATG7, CERKL, TMEM218, ZPBP, SLC35F1, RIC8A, CLASRP, ZNF546, TMEM52, NOL12, ZNF280B, MIR708, MIR217, GPR50, ICA1L, ZFP1, IGSF21, CNPY4, SC5D, TDG,
GPC3, KNTC1, HNRNPR, SLC47A1, UBQLN1, CD82, PSMA7, PFN1, ASCL1, NCEH1, GCKR, PDLIM2, SRSF7, ATP6V1B2, COX6B1, ARF4, ARAF, PDE4A, ITPR2, DAB2, GGT1, AGRP, RBBP5, PTGDR, CAMSAP2,
TINAG, SHROOM2, CASQ2, CFDP1, SNRNP200, TUT4, SH3GLB2, CNTLN, KLHL9, TM2D1, WDR45B, CDC42SE2, UBR1, DDX52, NELFA, RHOH, DEAF1, RPP25, ATG4B, RASSF9, HDHD2, SYCE2, KHSRP, NPM3, SOX8,
ST8SIA3, PLCXD1, WDR31, TNFRSF18, KCNG3, POLR2E, RANBP9, C1QTNF6, WBP1L, TMEM117, TOR1AIP2, SNAPIN, TUBGCP3, UNKL, CASD1, INF2, KRTCAP2, NEGR1, SWAP70, COIL, VAPA, ACSM5, CEP76, NTNG2, XPO7,
HOXB2, CYSTM1, HAUS7, TUT7, ARAP3, RTCA, HMCN1, ACP6, SUPT3H, NHLRC2, XRN2, USP49, NSMCE4A, TGDS, CHRM1, UFD1, SOS1, STRA6, ITSN1, SLC51B, REEP6, DNAJA4, NDUFA7, IFITM2, LTC4S,
JMJD6, TIMM10B, CCNH, SLC25A3, CCR6, SSR1, GNA12, ACBD3, NAV2, CRYL1, SLC15A2, LMAN1, ACOT7, TOPBP1, DDX3X, PSPH, TREH, FNDC1, CLCN2, TUBB4A, RRAGA, GDF3, CAMKK1, PPP1R13L, CD247,
UBAC1, FXR2, ARHGAP20, DHPS, NIPSNAP2, KCNC1, SEC22A, MAPK15, RASIP1, TMC4, ATG16L1, AGFG2, CA14, NCBP1, MRPL50, RUNDC3A, TENT5B, TREM1, CPPED1, CHRD, ARHGEF39, TXNRD3, CMKLR1, RASD2, GGTA1P,
GPC6, RILPL2, CLDND1, ERCC8, POLR3G, CEP350, CNPY2, OCRL, RUFY2, GABPB2, UBIAD1, RIOK2, CYRIA, LCOR, PRTG, NPY5R, MICALL1, IFT74, POPDC1, AKAP7, HINT2, NPNT, CCDC92, EARS2, METTL6,
PDS5B, NTM, OPRD1, KLK3, RPA1, KCNJ11, CDK5R1, ORC1, TNFSF4, MIR411, CDH3, PTPRG, TMEM237, ZBTB7C, LRRN2, CCDC9, DCAF10, NELFB, ZNF699, DPPA3, MIR542, BRAT1, GLT8D2, PRDM5, MRNIP,
OGFOD2, SDK2, ZNF711, ZNF689, BIVM, BRAF, CD40LG, FAAH, ZNF248, ZNF691, HAND2-AS1, KCNK3, VPS36, P2RY4, ADAM11, FAM76B, KCTD14, NCOA5, GFER, MUC13, HSPA14, SH3BGR, FICD, SNHG12, EPDR1,
AGPAT5, RNASE6, SLC22A6, DERL2, RAD52, TP53TG1, MRPL24, MYO1F, EIF1AY, MOGAT2, COL8A2, NPR1, SNRPE, PRKAG1, GPR160, SLC4A11, CALCB, AMY2A, APOLD1, ORC6, PCMTD2, PHF19, SLC8B1, CHST1, PABIR2,
B4GALNT1, ANP32E, H4C3, CST6, TSKU, SOWAHC, CCDC50, LRATD1, ZNF217, FAM114A1, TCF3, ADAT2, ENSA, NISCH, CUBN, TRAF3IP2, SEC61B, RCHY1, DACH1, PLEKHG3, STXBP5, DYM, CCR3, ARPC5, CRYBG1,
VAV3, BCR, KLKB1, IRF6, SULT2A1, SHBG, ACOT1, MAF, HTR4, AFF4, UBE2L6, RBM39, MEOX2, IQGAP2, PON2, F5, DONSON, SNAPC1, TAGLN3, CCL21, MYF5, VAPB, DAZAP2, MIR20B, NXT1,
OGFR, HOXA13, CRYZL1, KLHL13, RABGEF1, LRRC17, NEDD1, NOP53, EVA1A, STON2, RAB40B, CPZ, LPAR6, CARD6, PHYHD1, CEP70, STARD5, LDLRAD4, RASEF, CCNY, PGM5, FARSA, HACD2, CAB39L, ABCA6,
PRSS35, ARSG, ARHGEF17, SNTB1, NUDT9, PEX16, AP1M2, THRAP3, TXNDC9, ATP11A, SPOCK3, FRAS1, ARF5, ANXA13, PDE1B, ADAR, FASTKD2, RAB38, CSGALNACT1, LDB2, MYH1, SLC7A10, SLC25A32, FAHD1, CERK,
USP32, ANKRD46, NIBAN2, TSGA10, STK40, SRPX2, MRPL33, IKBIP, PNOC, CLIC1, MAPK11, NDUFV2, KCNE1, CBLB, PPBP, CLDN2, PRKCH, NMRK2, H2BC17, KY, YBX2, FOXE3, MIR302B, COL20A1

Set: Disease Models, Animal
Link: http://ctdbase.org/detail.go?type=disease&acc=MESH:D004195
